Gene set: sarcomere organization
Species: Homo sapiens
Database: Harmonizome dataset GO Biological Process Annotations
Description: The myofibril assembly process that results in the organization of muscle actomyosin into sarcomeres. The sarcomere is the repeating unit of a myofibril in a muscle cell, composed of an array of overlapping thick and thin filaments between two adjacent Z discs. (Gene Ontology, GO_0045214)
Link: http://amigo.geneontology.org/amigo/term/GO:0045214
Set type: biological process
Association: gene-biological process associations from curated gene annotations
Measurement: association by literature curation

Genes (28):
ACTG1, ANKRD1, BMP10, CAPN3, CASQ1, CASQ2, CFL2, FHOD3, ITGB1, KRT19, KRT8, LDB3, MYBPC3, MYH3, MYH6, MYLK3, MYPN, NEURL2, NKX2-5, OBSCN, PRKAR1A, SIX4, SRF, TCAP, TNNT2,
TPM1, TTN, XIRP1
